Disease: disseminated intravascular coagulation
Species: Rattus norvegicus
Database: Alliance of Genome Resources disease annotations
Description: A disorder characterized by procoagulant substances entering the general circulation causing a systemic thrombotic process. The activation of the clotting mechanism may arise from any of a number of disorders. A majority of the patients manifest skin lesions, sometimes leading to PURPURA FULMINANS.
Identifier: DOID:11247
Synonyms: Consumption Coagulopathies; Consumption Coagulopathy; defibrination syndrome; DIC; diffuse or disseminated intravascular coagulation
Parent terms: is a blood coagulation disease; is a hemorrhagic disease; is a thrombophilia
Child terms with annotated genes: DIC in newborn (1)
Evidence codes: IDA direct assay; IEA electronic annotation; IEP expression pattern

Associated genes (16):
- Adamts13 (ADAM metallopeptidase with thrombospondin type 1 motif, 13): marker via orthology, IEA based on ADAMTS13 (Hsa)
- Elane (elastase, neutrophil expressed): marker via orthology, IEA based on ELANE (Hsa)
- F13a1 (coagulation factor XIII A1 chain): implicated via orthology, IEA based on F13A1 (Hsa)
- F2 (coagulation factor II, thrombin): marker via orthology, IEA based on F2 (Hsa) | implicated, IDA PMID:23737601; IDA PMID:22229668
- F3 (coagulation factor III, tissue factor): marker, IEP PMID:9426395; IEP PMID:34246626 | implicated via orthology, IEA based on F3 (Hsa)
- Fga (fibrinogen alpha chain): implicated, IDA PMID:22800895 | marker, IEP PMID:23538169
- Gp6 (glycoprotein 6): marker via orthology, IEA based on GP6 (Hsa)
- Il10 (interleukin 10): marker via orthology, IEA based on IL10 (Hsa)
- Il6 (interleukin 6): marker via orthology, IEA based on IL6 (Hsa) | implicated, IDA PMID:16810104 | marker, IEP PMID:16932226
- Plat (plasminogen activator, tissue type): marker, IEP PMID:25676919 | implicated, IDA PMID:1425827; IDA PMID:25325345 | marker via orthology, IEA based on PLAT (Hsa)
- Proc (protein C, inactivator of coagulation factors Va and VIIIa): marker via orthology, IEA based on PROC (Hsa)
- Serpinc1 (serpin family C member 1): implicated via orthology, IEA based on SERPINC1 (Hsa), serpinc1 (Dre)
- Serpine1 (serpin family E member 1): implicated, IDA PMID:15869603 | marker, IEP PMID:23737601
- Tfpi (tissue factor pathway inhibitor): implicated via orthology, IEA based on TFPI (Hsa) | marker, IEP PMID:9426395
- Thbd (thrombomodulin): implicated via orthology, IEA based on THBD (Hsa)
- Tnf (tumor necrosis factor): marker via orthology, IEA based on TNF (Hsa)
